PFOCR Pathways 2023
Organism: Homo sapiens
Source: Enrichr
Each entry lists genes read from a pathway figure of a published paper.

## PMC5392598 F4
Genes: NR5A1, FGF9, SRY, RSPO1, SOX9, FOXL2, WNT4, LHX9

## PMC4429650 F3
Genes: CRP, TF, PPARA, IL16, TRF, VCAM1, ICAM1

## PMC3911663 F5
Genes: MYD88, AIM2, IRF5, IRF3, TLR9, DDX41, CGAS, IRF7

## PMC5393948 F6
Genes: FOXO6, ISL1, BACH2, FOXO3, FOXO1

## PMC5393956 F2
Genes: RHEB, PTEN, TSC2, TSC1, PDK1

## PMC5394057 F1
Genes: CDH2, CDH1, ATM, ABCG2, ATR, CD44

## PMC5394902 F2
Genes: RELA, PPARG, TNF, ITGAM, PTGS2, CFB

## PMC5394985 F1
Genes: CXCL8, CD4, CCL12, STAT3, CCL2, RORC, CXCL1, RORA

## PMC7471444 F5
Genes: FABP3, PLTP, PPARA, UBC, ILK, LPL, AQP7, UCP1

## PMC4463188 F7
Genes: SP1, PRC1, ESR1, BMI1, SENP1

## PMC6318427 F2
Genes: BMPR2, SMAD4, FURIN, TFR2, HFE, BMP6

## PMC5396079 F10
Genes: RHEB, TSC2, TSC1, PDK1, FOXO1, ATG12

## PMC4859220 F3
Genes: CXCL10, ATF3, CXCL9, CCL4, CXCL1

## PMC5396125 F1
Genes: XIAP, SUGT1, NOD1, NOD2, TAB3, TAB2, BIRC2, BIRC3

## PMC5396384 F3
Genes: ITPKC, PPIP5K1, IPPK, ITPKA, IPMK, ITPK1, ITPKB, IP6K1

## PMC5397604 F3
Genes: MDC1, MDS2, CPT2, KLHL27, DLD, PDC

## PMC6606950 F3
Genes: PZP, STAT3, TRAF6, PTEN, MTOR

## PMC3093412 F1
Genes: MYD88, TRAF6, IRAK1, TLR9, IRAK4, IRF7, TLR7

## PMC5398881 F6
Genes: LOX, PTEN, RAC1, SPRY1, HIF1A, SMAD7, CCN2

## PMC5398990 F3
Genes: CDKN2A, AURKA, NF1, TP53, MTOR

## PMC5400276 F3
Genes: STAT1, STAT2, IRF9, TYK2, IFNAR1, JAK1, IFNAR2

## PMC5400562 F8
Genes: NQO1, SMAD3, SMAD2, SMAD4, CAT

## PMC5400646 F8
Genes: PDGFRB, PRDX5, S100A6, PDGFB, CALR, CTSD

## PMC5400663 F1
Genes: EGF, SMAD5, SMAD1, MTOR, EGFR

## PMC5401756 F2
Genes: TGFB1, SOCS3, STAT3, IL6R, JAK2

## PMC5401756 F6
Genes: CAT, NAMPT, STAT3, SIRT6, SIRT1

## PMC7918761 F1
Genes: AHCY, MTRR, CBS, BHMT, CTH, MTR, GNMT

## PMC5402284 F6
Genes: GALT, STS, PIGQ, MPI, GC, GPI, PTS

## PMC7766288 F2
Genes: TGFB1, PCNA, ZEB1, MAK, BCL2, PTEN, MTOR, EZH2

## PMC5404743 F1
Genes: COMP, FH, CR2, FLNB, CS, C3

## PMC3992320 F2
Genes: SMAD5, SMAD4, SMAD1, SMAD7, SMAD6

## PMC5404978 F10
Genes: BECN1, ULK1, PIK3C3, AMBRA1, ATG7, SQSTM1, ATG14

## PMC5406167 F6
Genes: MOCS3, OARD1, ASCC2, PHF12, TMEM208, SACS, CTCF, SCAMP2

## PMC5406241 F1
Genes: UNK, MYD88, TRADD, TAB2, TAB1

## PMC5406529 F1
Genes: CD86, ZAP70, CD80, CD28, CTLA4

## PMC4384112 F3
Genes: STAT1, STAT2, IRF9, PIAS1, TYK2, IFNAR1, JAK1, IFNAR2

## PMC5406893 F7
Genes: BAD, KRAS, MTOR, EGFR, MCL1, IGF1R, RAF1

## PMC5407986 F1
Genes: MAVS, STAT1, STAT2, IRF3, IRF7, IFNAR1

## PMC5408584 F4
Genes: FAAH, RXRA, PPARA, CPT2, NAAA, FAS

## PMC5408584 F5
Genes: FAAH, RXRA, PPARA, NAAA, FAS

